# SG_6 iModulon

Organism: Synechococcus elongatus PCC 7942
Source: iModulonDB, dataset elprecise300
Method: independent component analysis of an RNA expression compendium
Expression variance explained: 0.16%

Member genes:
- Synpcc7942_0063
- Synpcc7942_0179
- Synpcc7942_0688
- Synpcc7942_0720
- Synpcc7942_1041
- Synpcc7942_1203
- Synpcc7942_1444
- Synpcc7942_1560
- Synpcc7942_B2658
- Synpcc7942_B2641

Category: single_gene
